Compound: ketorolac
Species: Homo sapiens
Database: DSigDB
Evidence: text mining of abstracts

Genes named with it (5):
- TNF (tumor necrosis factor): PMID 20649577, 22472154, 20739123, 23218935, 24336915
- RHO (rhodopsin): PMID 22970738, 23836953, 22023333, 24264034, 20659449, 20175270
- FLVCR1 (FLVCR choline and heme transporter 1): PMID 25031814, 23479393, 21860750, 23047447, 22379569, 24435244
- PTGS1 (prostaglandin-endoperoxide synthase 1): PMID 21801915, 23098098, 22091869, 21762044, 21396775, 19897019
- ARSA (arylsulfatase A): PMID 24736022, 22026413, 23161039, 23769246, 23997475, 24435244
